Major facilitator superfamily
Homo sapiens, Harmonizome dataset InterPro Predicted Protein Domain Annotations

Link: https://www.ebi.ac.uk/interpro/entry/IPR011701
Set type: protein domain
Association: protein-protein domain associations by sequence similarity to domain signatures
Measurement: association by computational motif search

Genes (66):
SLC16A7 SLC22A24 SLC17A3 SLC18A1 SLC37A4 SLC43A2 SLC16A13 SPNS2 SLC22A3 MFSD1 SLC67A2 SLC17A7 SPNS1 SLC22A7 SLC16A3 SLC18A2 SLC37A2 SLC17A5 SV2C SLC17A1 MFSD8 SVOP SLC16A12 SLC16A1 SLC17A8
SLC43A1 SLC22A9 SLC75A1 SLC18A3 SLC16A8 SLC60A1 SLC17A6 SLC16A10 SLC16A14 SLC43A3 SLC46A1 SLC22A12 SLC16A6 MFSD6 SLC46A3 SLC16A2 SLC16A4 SLC46A2 SLC17A2 SLC33A2 SLC37A1 SLC17A9 SLC45A3 SLC16A5 FLVCR1
SLC67A1 SV2A SLC37A3 SLC71A1 SVOPL SLC18B1 SLC16A9 SLC60A2 SV2B SLC49A3 SPNS3 SLC17A4 FLVCR2 SLC16A11 SLC71A2 SLC22A25
